FLAVONE
Homo sapiens, Probes & Drugs

Targets (43):
- MAOB (monoamine oxidase B): biochemical pActivity 5.97
- GABRA5 (gamma-aminobutyric acid type A receptor subunit alpha5): biochemical pActivity 6.88
- GABRB1 (gamma-aminobutyric acid type A receptor subunit beta1): biochemical pActivity 6.88
- NPC1 (NPC intracellular cholesterol transporter 1): biochemical pActivity 5.25
- ADORA2A (adenosine A2a receptor): antagonist; biochemical pActivity 5.5
- PARP1 (poly(ADP-ribose) polymerase 1): biochemical pActivity 5.86
- CYP1B1 (cytochrome P450 family 1 subfamily B member 1): biochemical pActivity 6.22
- CYP19A1 (cytochrome P450 family 19 subfamily A member 1): inhibitor; biochemical pActivity 5.0
- ESRRA (estrogen related receptor alpha): agonist
- GABRE (gamma-aminobutyric acid type A receptor subunit epsilon): biochemical pActivity 6.88
- ADORA2B (adenosine A2b receptor): biochemical pActivity 5.46
- GABRG3 (gamma-aminobutyric acid type A receptor subunit gamma3): biochemical pActivity 6.88
- CA1 (carbonic anhydrase 1): biochemical pActivity 5.72
- SMN1 (survival of motor neuron 1, telomeric): biochemical pActivity 4.85
- HPGD (15-hydroxyprostaglandin dehydrogenase): biochemical pActivity 5.05
- CA12 (carbonic anhydrase 12): biochemical pActivity 5.14
- MAOA (monoamine oxidase A): biochemical pActivity 5.6
- GABRA4 (gamma-aminobutyric acid type A receptor subunit alpha4): biochemical pActivity 6.88
- CA2 (carbonic anhydrase 2): biochemical pActivity 5.06
- AR (androgen receptor): inhibitor; biochemical pActivity 4.11; cellular pActivity 5.23
- ADORA1 (adenosine A1 receptor): antagonist; biochemical pActivity 5.48
- ABCG2 (ATP binding cassette subfamily G member 2 (JR blood group)): cellular pActivity 4.68
- ABCB1 (ATP binding cassette subfamily B member 1): biochemical pActivity 4.47
- GABRA2 (gamma-aminobutyric acid type A receptor subunit alpha2): biochemical pActivity 6.88
- GABRQ (gamma-aminobutyric acid type A receptor subunit theta): biochemical pActivity 6.88
- GABRP (gamma-aminobutyric acid type A receptor subunit pi): biochemical pActivity 6.88
- ADORA3 (adenosine A3 receptor): antagonist; biochemical pActivity 4.8; cellular pActivity 4.77
- GABRB3 (gamma-aminobutyric acid type A receptor subunit beta3): biochemical pActivity 6.88
- GABRD (gamma-aminobutyric acid type A receptor subunit delta): biochemical pActivity 6.88
- CYP3A4 (cytochrome P450 family 3 subfamily A member 4): biochemical pActivity 4.9
- GABRG2 (gamma-aminobutyric acid type A receptor subunit gamma2): biochemical pActivity 6.88
- TNKS2 (tankyrase 2): biochemical pActivity 6.84
- RAB9A (RAB9A, member RAS oncogene family): biochemical pActivity 5.5
- TP53 (tumor protein p53): biochemical pActivity 8.3
- GABRA3 (gamma-aminobutyric acid type A receptor subunit alpha3): biochemical pActivity 6.88
- GABRA6 (gamma-aminobutyric acid type A receptor subunit alpha6): biochemical pActivity 6.88
- CA9 (carbonic anhydrase 9): biochemical pActivity 5.38
- TNKS (tankyrase): biochemical pActivity 6.49
- DPP4 (dipeptidyl peptidase 4): biochemical pActivity 6.77
- ESRRB (estrogen related receptor beta): agonist
- GABRB2 (gamma-aminobutyric acid type A receptor subunit beta2): biochemical pActivity 6.88
- GABRG1 (gamma-aminobutyric acid type A receptor subunit gamma1): biochemical pActivity 6.88
- GABRA1 (gamma-aminobutyric acid type A receptor subunit alpha1): biochemical pActivity 6.88
